# sucrose metabolic process

Organism: Arabidopsis thaliana
Source: Gene Ontology annotations
Aspect: biological process
Evidence codes: IBA biological aspect of ancestor; IDA direct assay; IEA electronic annotation; IGI genetic interaction; IMP mutant phenotype; TAS traceable author statement

The chemical reactions and pathways involving sucrose, the disaccharide fructofuranosyl-glucopyranoside.

Genes annotated directly (8):
- AVP1 (Inorganic H pyrophosphatase family protein): acts upstream of or within, IDA PMID:29691313
- HCEF1 (high cyclic electron flow 1): acts upstream of or within, IMP PMID:15448173 | involved in, IEA
- OST1 (Protein kinase superfamily protein): acts upstream of or within, IMP PMID:20200070
- POP2 (Pyridoxal phosphate (PLP)-dependent transferases superfamily protein): acts upstream of or within, IMP PMID:23148892
- PPa1 (pyrophosphorylase 1): acts upstream of or within, IDA PMID:29691313; IGI with AVP1 PMID:29691313
- SUS2: acts upstream of or within, IMP PMID:20559653 | involved in, IEA; IBA
- SUS3 (sucrose synthase 3): acts upstream of or within, IMP PMID:20559653 | involved in, IEA; IBA
- UGP1 (UDP-GLUCOSE PYROPHOSPHORYLASE 1): acts upstream of or within, TAS PMID:11525517

Genes annotated directly: involved in, IEA (16):
- ATSPS4F (Sucrose-phosphate synthase family protein)
- AT1G62660 (Glycosyl hydrolases family 32 protein)
- SUC2 (sucrose-proton symporter 2)
- SUC9 (sucrose-proton symporter 9)
- SUC1 (sucrose-proton symporter 1)
- SPS1F (sucrose phosphate synthase 1F)
- SUC8 (sucrose-proton symporter 8)
- SPS3F (sucrose phosphate synthase 3F)
- SPS2F (sucrose phosphate synthase 2F)
- SUC6 (sucrose-proton symporter 6)
- FBP (Inositol monophosphatase family protein)
- ATBETAFRUCT4 (Glycosyl hydrolases family 32 protein)
- SUT4 (sucrose transporter 4)
- SUC7 (sucrose-proton symporter 7)
- SUC5 (Major facilitator superfamily protein)
- SUT2 (sucrose transporter 2)

Genes annotated directly: involved in, IEA; IBA (4):
- SUS1 (sucrose synthase 1)
- SUS4 (sucrose synthase 4)
- SUS5 (sucrose synthase 5)
- SUS6 (sucrose synthase 6)

Further genes annotated to more specific terms (20):
- A/N-InvD (Plant neutral invertase family protein)
- AMY2 (alpha-amylase-like 2)
- AT2G35840 (Sucrose-6F-phosphate phosphohydrolase family protein)
- SPP2 (sucrose-6F-phosphate phosphohydrolase 2)
- SBPASE (sedoheptulose-bisphosphatase)
- A/N-InvC (Plant neutral invertase family protein)
- CWINV2 (cell wall invertase 2)
- CINV2 (cytosolic invertase 2)
- AMY1 (alpha-amylase-like protein)
- CINV1 (cytosolic invertase 1)
- INV-E (alkaline/neutral invertase)
- A/N-InvA (Plant neutral invertase family protein)
- A/N-InvF (Plant neutral invertase family protein)
- SPP1
- A/N-InvB (Plant neutral invertase family protein)
- AT3G54270 (sucrose-6F-phosphate phosphohydrolase family protein)
- AMY3 (alpha-amylase-like 3)
- AT3G58560 (DNAse I-like superfamily protein)
- INVH (invertase H)
- cwINV4 (cell wall invertase 4)

Identifier: GO:0005985
Synonyms: sucrose metabolism
Parent terms: is a disaccharide metabolic process
Child terms with annotated genes: sucrose biosynthetic process (11); sucrose catabolic process (14)
